Organism: Homo sapiens
Source: Enrichr library lncHUB lncRNA Co-Expression
Set type: genes whose expression correlates most with the named gene across public RNA-seq samples
Resource: https://amp.pharm.mssm.edu/lnchub/

Genes (100):
- ALOX12B (arachidonate 12-lipoxygenase, 12R type)
- ALOXE3 (arachidonate epidermal lipoxygenase 3)
- AMY1A (amylase alpha 1A)
- AMY1B (amylase alpha 1B)
- AMY1C (amylase alpha 1C)
- AMY2A (amylase alpha 2A)
- AMY2B (amylase alpha 2B)
- AQP12A (aquaporin 12A)
- AQP12B (aquaporin 12B)
- CASP9 (caspase 9)
- CEL (carboxyl ester lipase)
- CELA2A (chymotrypsin like elastase 2A)
- CELA2B (chymotrypsin like elastase 2B)
- CELA3A (chymotrypsin like elastase 3A)
- CELA3B (chymotrypsin like elastase 3B)
- CLPS (colipase)
- COL27A1 (collagen type XXVII alpha 1 chain)
- CPA1 (carboxypeptidase A1)
- CPA2 (carboxypeptidase A2)
- CST8 (cystatin 8)
- CT45A1 (cancer/testis antigen family 45 member A1)
- CT45A10 (cancer/testis antigen family 45 member A10)
- CT45A2 (cancer/testis antigen family 45 member A2)
- CT45A3 (cancer/testis antigen family 45 member A3)
- CT45A5 (cancer/testis antigen family 45 member A5)
- CT45A6 (cancer/testis antigen family 45 member A6)
- CT45A7 (cancer/testis antigen family 45 member A7)
- CT45A8 (cancer/testis antigen family 45 member A8)
- CT45A9 (cancer/testis antigen family 45 member A9)
- CTRB1 (chymotrypsinogen B1)
- CTRB2 (chymotrypsinogen B2)
- CTRC (chymotrypsin C)
- CTRL (chymotrypsin like)
- CUZD1 (CUB and zona pellucida like domains 1)
- CYLC2 (cylicin 2)
- DAOA (D-amino acid oxidase activator)
- DAPL1 (death associated protein like 1)
- DEFB118 (defensin beta 118)
- DEPDC4 (DEP domain containing 4)
- DKKL1 (dickkopf like acrosomal protein 1)
- DNAJB13 (DnaJ heat shock protein family (Hsp40) member B13)
- FAM218A (family with sequence similarity 218 member A)
- FAM221B (family with sequence similarity 221 member B)
- FAM25A (family with sequence similarity 25 member A)
- FOXI3 (forkhead box I3)
- GJD4 (gap junction protein delta 4)
- GOLGA6A (golgin A6 family member A)
- GOLGA6B (golgin A6 family member B)
- GOLGA6C (golgin A6 family member C)
- GOLGA6D (golgin A6 family member D)
- GOLGA8F (golgin A8 family member F)
- GOLGA8G (golgin A8 family member G)
- GP2 (glycoprotein 2)
- GPHA2 (glycoprotein hormone subunit alpha 2)
- H2AX (H2A.X variant histone)
- IL22RA1 (interleukin 22 receptor subunit alpha 1)
- IL36RN (interleukin 36 receptor antagonist)
- KLK7 (kallikrein related peptidase 7)
- KLK8 (kallikrein related peptidase 8)
- KRTDAP (keratinocyte differentiation associated protein)
- LINC02203 (long independently transcribed non-coding RNA 2203)
- NEU2 (neuraminidase 2)
- NFILZ (NFIL3 like basic leucine zipper)
- NKPD1 (NTPase KAP family P-loop domain containing 1)
- OR2AT4 (olfactory receptor family 2 subfamily AT member 4)
- OR2B3 (olfactory receptor family 2 subfamily B member 3)
- OR4K2 (olfactory receptor family 4 subfamily K member 2)
- OR4N4 (olfactory receptor family 4 subfamily N member 4)
- OR5W2 (olfactory receptor family 5 subfamily W member 2)
- OR8G5 (olfactory receptor family 8 subfamily G member 5)
- OR9Q1 (olfactory receptor family 9 subfamily Q member 1)
- OTUB1 (OTU deubiquitinase, ubiquitin aldehyde binding 1)
- PDIA2 (protein disulfide isomerase family A member 2)
- PLA2G1B (phospholipase A2 group IB)
- PLA2G4E (phospholipase A2 group IVE)
- PNLIP (pancreatic lipase)
- PNLIPRP1 (pancreatic lipase related protein 1)
- PROP1 (PROP paired-like homeobox 1)
- PRSS1 (serine protease 1)
- PRSS3 (serine protease 3)
- PTCH2 (patched 2)
- RBPJL (recombination signal binding protein for immunoglobulin kappa J region like)
- SCNN1D (sodium channel epithelial 1 subunit delta)
- SERPINI2 (serpin family I member 2)
- SLC19A4P (solute carrier family 19 member 4, pseudogene)
- SLC25A34 (solute carrier family 25 member 34)
- SLC35G3 (solute carrier family 35 member G3)
- SLC35G4 (solute carrier family 35 member G4)
- SLC35G5 (solute carrier family 35 member G5)
- SPATA3 (spermatogenesis associated 3)
- SPRR1A (small proline rich protein 1A)
- SPRR1B (small proline rich protein 1B)
- SPRR2E (small proline rich protein 2E)
- SULT2B1 (sulfotransferase family 2B member 1)
- SYCN (syncollin)
- TAAR5 (trace amine associated receptor 5)
- TEX54 (testis expressed 54)
- TIMM8B (translocase of inner mitochondrial membrane 8 homolog B)
- TMED6 (transmembrane p24 trafficking protein 6)
- TMEM225 (transmembrane protein 225)

Gene set: LINC01251
